Set: ncs1
Species: Homo sapiens
Database: Harmonizome dataset GeneRIF Biological Term Annotations
Description: neuronal calcium sensor 1. This gene is a member of the neuronal calcium sensor gene family, which encode calcium-binding proteins expressed predominantly in neurons. The protein encoded by this gene regulates G protein-coupled receptor phosphorylation in a calcium-dependent manner and can substitute for calmodulin. The protein is associated with secretory granules and modulates synaptic transmission and synaptic plasticity. Multiple transcript variants encoding different isoforms have been found for this gene. [provided by RefSeq, Jul 2008] (NCBI Entrez Gene Database, 23413)
Set type: biological term
Association: gene-biological term associations from literature-supported statements describing functions of genes
Measurement: association by literature curation

Genes (6):
- NCS1 (neuronal calcium sensor 1)
- KCNIP2 (potassium voltage-gated channel interacting protein 2)
- CAPN1 (calpain 1)
- DRD2 (dopamine receptor D2)
- MAPK1 (mitogen-activated protein kinase 1)
- KCND3 (potassium voltage-gated channel subfamily D member 3)
